internal jugular vein
Mus musculus, Alliance of Genome Resources curated wild-type expression

Identifier: EMAPA:17620
Parent terms: part of jugular vein
Aspect: anatomical structure

Genes expressed here (1):
- Lyve1 (lymphatic vessel endothelial hyaluronan receptor 1): (TS21, immunohistochemistry) PMID:15162517
